Compounds and their targets, DGIdb
Organism: Homo sapiens

PCAR-019 (anti-CD19 CAR-T cells): CD19 (TTD)
AntiCD19 CART: CD19 (TTD)
IM19 CAR-T: CD19 (TTD)
AUTOLOGOUS ANTI-CD19 CHIMERIC ANTIGEN RECEPTOR T-CELLS C-CAR011: CD19 (TTD)
CD19 specific CAR T cells: CD19 (TTD)
CAR-T Cells targeting CD19: CD19 (TTD)
Humanized CD19 CAR-T cells: CD19 (TTD)
PZ01 CAR-T cells: CD19 (TTD)
CD19-CAR T cell: CD19 (TTD)
CARCIK-CD19: CD19 (TTD)
Human CD19 targeted T Cells: CD19 (TTD)
CD19-TriCAR-T: CD19 (TTD)
ALLOGENEIC ANTI-CD19-CAR-CD28-IL-15-EXPRESSING NATURAL KILLER T-CELLS: CD19 (TTD)
CD19 CAR T Cells: CD19 (TTD)
Chimeric Antigen Receptor Modified T cells Targeting CD19: CD19 (TTD)
HuCART19: CD19 (TTD)
CD19 CAR T-cells: CD19 (TTD)
CART-19 autologous T-cells: CD19 (TTD)
CD19-targeting CAR T Cells: CD19 (TTD)
CD19CART: CD19 (TTD)
CD19 targeted chimeric antigen receptor T cells: CD19 (TTD)
ARI-0001 cells: CD19 (TTD)
CD19-CAR T Cells: CD19 (TTD)
TriCAR-T-CD19: CD19 (TTD)
CD19-CAR-T Cells: CD19 (TTD)
IC9-CAR19 cells: CD19 (TTD)
AUTOLOGOUS ANTI-CD19 CAR T-CELLS IM19: CD19 (TTD)
Anti-CD19-CAR vector-transduced T cells: CD19 (TTD)
JCAR014: CD19 (TTD)
AZERCABTAGENE ZAPRELEUCEL: CD19 (TTD)
AUTOLOGOUS ANTI-CD19 CAR-T CELLS TBI-1501: CD19 (TTD)
Anti-CD19- CAR: CD19 (TTD)
19-28z T CELLS: CD19 (TTD)
Anti-CD19 CAR transduced T cells: CD19 (TTD)
CD19-UCART: CD19 (TTD)
ICAR19 CAR-T cells: CD19 (TTD)
CD19-targeted CART cells: CD19 (TTD)
Anti-CD19 CART Cells: CD19 (TTD)
Anti-CD19-CAR PBL: CD19 (TTD)
CART19 cells: CD19 (TTD)
